Organism: Gallus gallus
Source: Gene Ontology annotations
Aspect: molecular function
Evidence codes: IBA biological aspect of ancestor; IDA direct assay; IEA electronic annotation; ISS sequence or structural similarity

Genes annotated directly (4):
- ATG4A: enables, IEA; ISS
- BLMH (bleomycin hydrolase): enables, IBA
- CAPN3 (calpain 3): enables, IEA; ISS
- CASP6 (caspase 6): enables, IDA PMID:11953316; IEA

Genes annotated directly: enables, IEA (46):
CAPN14 CAPN1 CTSL2 CASP14 CTSZ CASP2 CASP10 CTSO A0A8V1AEV7 CAPN15 CAPN7 CASP1 CAPN2 LOC420160 CAPN6 ATG4C CTSB SENP8 CASP7 CAPN8 A0A8V0YWC7 SENP2 CASP8 CTSK OTU
SENP1 TINAG LOC426093 CTSC OTUD7B ATG4B CTSH CTSS CASP18 CAPN13 LOC100857883 OMP A0A8V0ZGA5 CAPN10 CFLAR CASP3 USP31 TINAGL1 SENP6 SENP7 CAPN9

Further genes annotated to more specific terms (89):
- USP34
- ZUFSP
- MINDY4 (MINDY lysine 48 deubiquitinase 4)
- USP37
- SFRP1 (secreted frizzled related protein 1)
- ADGB (androglobin)
- LOC420294 (cylindromatosis-like)
- OTUD7A (OTU deubiquitinase 7A)
- USP22
- USP47
- USP15
- USP5
- USP54
- USP4
- USP13
- PCASP3 (paracaspase 3)
- USP3
- MINDY2 (MINDY lysine 48 deubiquitinase 2)
- USP33
- USP53
- USP8
- USP25
- TANK (TRAF family member associated NFKB activator)
- USP2
- USP16
- USP20
- USP19
- OTUD4 (OTU deubiquitinase 4)
- JOSD1 (Josephin domain containing 1)
- UCHL3 (ubiquitin C-terminal hydrolase L3)
- ATXN3 (ataxin 3)
- CAPN11 (calpain 11)
- USP43
- USP44
- MINDY1 (MINDY lysine 48 deubiquitinase 1)
- USP48
- ZC3H12A (zinc finger CCCH-type containing 12A)
- PTK2 (protein tyrosine kinase 2)
- BAP1 (BRCA1 associated protein 1)
- USP7
- USPL1
- OTUD3 (OTU deubiquitinase 3)
- ZRANB1 (zinc finger RANBP2-type containing 1)
- ESPL1 (extra spindle pole bodies like 1, separase)
- PCASP2 (paracaspase 2)
- PGPEP1L (pyroglutamyl-peptidase I-like)
- USP49
- USP41
- TNFAIP3 (TNF alpha induced protein 3)
- USP46
- LGMN (legumain)
- USP12-like
- VCPIP1 (valosin containing protein interacting protein 1)
- GGH (gamma-glutamyl hydrolase)
- UFSP2
- USP30
- USP28
- MINDY3 (MINDY lysine 48 deubiquitinase 3)
- USP40
- USP45
- SCRN1 (secernin 1)
- OTUD6A (OTU deubiquitinase 6A)
- BRCC3 (BRCA1/BRCA2-containing complex subunit 3)
- SCRN3 (secernin 3)
- UCHL5 (ubiquitin C-terminal hydrolase L5)
- PIGK (phosphatidylinositol glycan anchor biosynthesis class K)
- USP24
- USP10
- OTUB1 (OTU deubiquitinase, ubiquitin aldehyde binding 1)
- USP42
- PGPEP1 (pyroglutamyl-peptidase I)
- A0A8V1ALD4
- PCASP1 (paracaspase 1)
- OTUD1 (OTU deubiquitinase 1)
- YOD1 (YOD1 deubiquitinase)
- USP39
- USP14
- USP38
- USP35
- MINDY4B (MINDY family member 4B)
- UCHL1 (ubiquitin C-terminal hydrolase L1)
- USP9
- DESI2 (desumoylating isopeptidase 2)
- USP1
- USP12
- USP6
- TRHDE (thyrotropin releasing hormone degrading enzyme)
- CYLD (CYLD lysine 63 deubiquitinase)
- SCRN2 (secernin 2)

GO term: cysteine-type peptidase activity
Catalysis of the hydrolysis of peptide bonds in a polypeptide chain by a mechanism in which the sulfhydryl group of a cysteine residue at the active center acts as a nucleophile.
Identifier: GO:0008234
Parent terms: is a peptidase activity
Child terms with annotated genes: cysteine-type endopeptidase activity (64); cysteine-type deubiquitinase activity (74); pyroglutamyl-peptidase activity (3); deSUMOylase activity (3); gamma-glutamyl-peptidase activity (1); cysteine-type exopeptidase activity (7); deUFMylase activity (1)
